# cilium

Organism: Mus musculus
Source: miEAA, miRPathDB GO Cellular component mature

microRNAs (12):
- mmu-miR-1191b-3p
- mmu-miR-1224-5p
- mmu-miR-130a-3p
- mmu-miR-130b-3p
- mmu-miR-142a-5p
- mmu-miR-208a-3p
- mmu-miR-208b-3p
- mmu-miR-301a-3p
- mmu-miR-3079-5p
- mmu-miR-34b-3p
- mmu-miR-499-5p
- mmu-miR-7650-3p
